# CTCF_fibroblast of lung_hg19_4

Organism: Homo sapiens
Source: Harmonizome dataset ENCODE Transcription Factor Binding Site Profiles
Set type: transcription factor binding site profile
Association: gene-transcription factor binding site profile associations by binding of transcription factor near transcription start site of gene in cell line
Measurement: transcription factor DNA-binding by ChIP-seq

Genes (2164):
C4orf46, CCDC85A, ERMP1, DDI2, CGB2, EP300, COBL, ACBD3, BTBD8, ELN, ARRDC1-AS1, DCAF6, ALS2, ADM, ELFN1, DENND6B, CBX2, ADORA2B, IL40, ANKRD18B, C11orf16, CDCA7, ADAMTS15, ARPC2, CHAC2,
ESPN, ADAMTS8, CHDH, ADNP, AKR1C2, EARS2, DICER1-AS1, ARMH3, CAMLG, DUSP11, COPS5, ATG16L2, CSMD3, EMC9, DDX20, CRCP, ALDH2, COA5, GON7, CPED1, E2F5, DRD3, DTWD2, BDNF, CBFB,
CYP46A1, ALS2CL, C9orf40, CHCHD6, ERAL1, ACOX1, ENDOD1, CDKN2C, ATL2, CDC25B, BCAT1, CCDC97, ARL6, ABLIM3, ARHGAP42, DENND5B, AGO1, COL13A1, AP3B1, KYAT1, CDK3, STMP1, ENDOG, EHD2, ACVR1,
CDCA7L, CADM2, BICDL1, CCBE1, BEND3, CIROZ, ADAMTS9, C21orf58, CYP26C1, CCNB2, BIN1, CA2, ERC1, DNAJC17, ARFGAP2, CATSPERG, CETN4P, APBA1, AMDHD1, CCDC124, CRLF3, ACSL3, CPNE4, AGBL3, TMEM250,
ABTB3, AGTPBP1, BPGM, C15orf40, AAA1, C15orf61, EPS8L2, DAAM1, ARSK, COG2, ENKD1, BCL11A, FAF2, CCDC175, COPRS, CEL, POPDC1, CDH24, DUSP13B, C20orf96, EIF3G, BOLL, EXOSC6, CHRNA1, CFL1P1,
CLN3, DAZAP2, ABCD4, EXOC8, C1QL3, BCAM, DGCR6, CEBPE, GRK2, EPHB2, CFAP184, CASS4, ADGRG2, DENND1C, ARFIP1, CREG2, IFT38, ARIH2, EML5, FYB2, C19orf12, CCNI2, F11R, EPPIN-WFDC6, ETV7,
COX6A1, ATP5MJ, CNTFR, CD22, ASAP2, APH1B, ACP3, DUSP19, AGFG1, DNAH7, ACTC1, ALKBH3, CIMIP6, DAPK2, DNAH14, CLDN11, ZNF22-AS1, ABCB6, B3GAT3, COG3, ZFTA, ARHGAP20, BRD7, CASP2, APBB2,
COG5, DDIAS, APP, DMD, AFP, CHST2, APRT, CD274, EPHA4, ABHD5, EPN3, DHX8, DGAT1, COLCA1, DNAJC16, DMXL2, ATP6V0CP3, CCDC87, ATP6V0B, DEF6, BBOX1, DAPK3, ELL, ELMOD2, EIF2S1,
DPEP3, ASF1B, EIF4E, ERBIN, CHGB, CUEDC2, LINC02908, LINC02870, ATN1, DARS2, ENC1, CYB5A, CHRNE, BRD4, CAMTA2, C12orf42, CCDC149, DCAF17, SPACDR, C3orf52, FADS2, CNNM1, ATP6V0A1, CHD1L, CTPS2,
CDC40, DLX2, CITED4, ANKRD50, DAGLB, COLGALT1, DHRS7B, AHDC1, CDC42SE1, EPS8, CREB3L1, ARL5A, ASB6, CHEK2, AP3S1, CARS2, CDK2AP2, DMRTA1, MOSMO, EVC2, CCL1, MAIP1, ADPRS, AIG1, C12orf57,
ABCC10, CHST13, ATP6V0E1, ACTR8, EIF3F, BTF3, EVI5L, CNTN5, ANO6, B3GNT2, COL4A1, DIAPH2, AIPL1, GSDME, ELMO2, CRLS1, ASTL, ARHGAP5-AS1, CARD6, DYNC2H1, APOLD1, ANKRD37, CLNS1A, DGAT2, CDA,
DDX11, CEACAM3, DMAC2L, COL27A1, ENY2, ACOT7, COL15A1, WHRN, ACADSB, CCDC43, CLEC14A, DKKL1, EIF4EBP1, ENPP1, EDN1, CLDND1, CMTM3, CDIPT, CCDC148, C14orf119, ARHGAP10, ATP6V0E2, CFLAR-AS1, CDX1, CARS1,
CDK17, AQP3, CCR1, APOA5, AMFR, CPS1-IT1, DSE, BAK1, DUSP23, ABHD4, ATXN7L3B, CREB5, CDK18, DMC1, ANKRD49, EHD4, ARID2, ANKRD10, EXOG, EXT1, DNAAF1, ALG5, CEP70, DPY19L2P3, CDKN1C,
CORO2A, ARHGEF26-AS1, CSF1R, CALR3, ADAMTS3, BICD2, ATL1, DRD1, ABHD1, CST9, CNOT7, ABHD3, C1QL1, CDC42EP2, LINC02210, ADCK1, SMIM29, DEMA1, EIF2AK3, CERKL, CD38, AP3M2, F5, CYB561D1, APOM,
ERI2, EPO, ATP11C, CTBP2, EPHB4, AK3, ATF1, DDX10, DUS4L, ADAMTSL5, BCL7C, ALG10, ADAMTS7, C1QC, COBLL1, ANKRD17, ECM2, CLSTN3, CCP110, EXO1, CHAF1A, EEPD1, DDIT3, DIS3, ERMARD,
CNOT2, CLXN, C12orf71, ANKRD36, CNNM4, DAAM2, EHBP1L1, ANP32B, DES, CGNL1, EFCAB7, CYP27B1, ATOX1, CERCAM, DTD1, BRI3BP, EPHX3, ANG, ADAMTS16, ARV1, CT62, ECI1, DCLRE1C, ALPK3, CES3,
CDC123, DCTN2, CDC20, CCDC86, POLR1G, RAMAC, DRAM1, EIF2B5, DET1, ACTL8, BCL2L12, COX15, DMAC2, DHRS4, B4GALNT1, CITED2, ADK, ANKRD13D, CENATAC, ADRB2, CIRBP, DNAJC30, C11orf71, BICDL3P, CLIP3,
CTR9, BMPR1A, TRMO, ETFDH, CCNL2, COPZ2, CIART, CMTM7, ACIN1, CSNK1A1, CDC37, C6orf132, ANKRD13C, DDX23, DBP, ARAP1, CPEB3, BNIP2, CLDN2, CAPZA2, ATPAF2, COX7B, C1orf50, DMTN, DPY19L1,
DUSP22, C1R, COQ6, ERGIC1, F3, ENOSF1, CLSPN, ANKIB1, AQP6, CRTC3, ADA, COX14, ENOPH1, AMDHD2, BHLHE40, AAMP, BAG1, CACNG7, ELOVL7, BBS9, METTL26, CFAP20, CLIP1, ANGPT1, CENPS,
EPC1, ALKBH8, APOA1, ANKS6, ELP6, CDK13, CCT7, COL22A1, EXOSC1, TRAPPC14, CIB1, YJU2, ATG101, AJAP1, DNAJC11, ETV1, MRNIP, BCAS4, DUSP18, ATF5, DDX52, CFAP77, DCTN4, CTRL, COX4I1,
ELAVL3, MACIR, CAMK2D, DDX49, ATP7B, DUSP5, ASGR1, DPH3, CIRBP-AS1, ETNPPL, DNLZ, ALDH1A2, B4GALT4, DESI2, C2CD5, COX7A2L, BRINP3, DOCK9, DHRS4-AS1, CAB39L, CEP44, BIVM, BMF, ACY1, TMEM267,
C1orf54, XTBD1, C9orf72, CRTAM, BTBD16, CDK2AP1, EPCIP-AS1, COL5A1, BLOC1S5, C11orf86, COL19A1, C19orf44, CTDP1, ERC2, ANKRD53, CXADR, CANX, ASAP3, D2HGDH, COMTD1, ERMN, CALB2, C5orf15, BAP1, ARTN,
ATP5PF, DCAF12, BATF3, ADSS1, AURKAIP1, EEF2K, CDK9, CLIC4, CEP76, CASP9, CCNL1, ARMC5, CHEK1, ALDH3B1, CCDC24, ALG10B, CDK5RAP3, AAMDC, ERCC6L2, ATE1, FAM111A, ALDH9A1, DUSP28, CSE1L, COXFA4L3,
DLG4, AIP, ANXA4, POU2AF3, ANKRD39, CLEC11A, ALOX12P2, UQCC4, ECSIT, AGPAT2, CHRDL2, CDC42SE2, CACNB3, DPP4, FMC1, CHPT1, ELL3, CERS5, CTNND1, DISC1, ARPC5, CTXN1, FAM111B, CRELD1, CA9,
BTC, ATP1B1, BICD1, ABCE1, CXCR4, DDR2, DNPH1, BMPR1B, ACOT2, DUT, DDOST, VCF1, CFAP276, EYA1, CALR, ADAMTS19, ACER3, E2F1, ACTN1, COX18, DNER, EPGN, CUX1, CDK14, ACAP3,
CFAP161, DAGLA, AADAT, AK5, C9orf163, LINC02716, CYTL1, ADRA1B, DPH7, ATP2B4, CHKB, CTHRC1, DDX6, CYS1, ACOT13, ZFTRAF1, ELMOD3, ABHD14A-ACY1, CCDC85C, DDX47, HDHD5, FIMP1, CAMK4, ANKH, ALDH16A1,
CYSTM1, CAST, CNN3, ELMOD1, ATXN2L, ACER2, MEIOC, BTBD7, CAD, COL16A1, COL8A1, EXOC5, EOGT, B3GALT6, C2CD2, CREB3L2, DUSP4, CNOT6L, ALG3, DCTPP1, EFCAB11, EDEM2, ASNSD1, B2M, CEBPB,
DEF8, EPHA1, ADSL, LINC03040, DKK1, CTSA, CNOT4, C1QB, PLEKHG7, APBA3, ECE2, DNAJC27, ANKRD20A4P, APMAP, CCDC14, CXCL12, ATP1A1, CTCF, CLIC3, DPF3, ABCC5, CDC42BPA, CPA1, DDAH2, ATP5F1D,
ARHGAP5, CMKLR1, ACSS2, ALAD, COX6C, AZIN1, ARHGEF26, ENTPD6, BIRC3, ANKRD18A, C8orf48, ARHGEF39, DNMT3A, ADGRB3, AKT1, ARL15, CIMIP2C, CFAP52, EPB41L4A, CNTNAP4, CRK, CISD3, ACTR3C, ANKRD44, EHD3,
CDIN1, C1QTNF1, ARF5, CFAP299, DLL3, DCTN1, DDX3X, ANKRD11, CLCN2, EYA4, EBF2, B3GAT2, ASF1A, ELP3, C21orf91, CYC1, COPE, B3GLCT, DDX27, DLEU2, AKIP1, EXOSC4, NKAPD1, EI24, SAXO5,
CAPN5, CHMP5, CENPB, C8orf58, CCDC83, DEPP1, UTP25, CBLN2, ADH5, CADPS2, ADAM33, ALCAM, BRWD3, CTTNBP2NL, C11orf24, ARID1A, ABT1, EIF4ENIF1, CLUHP3, DALRD3, CD164, ANKRD6, ACYP2, COL5A2, CYTH3,
ADRA1D, ARRB1, COPZ1, ENO1-AS1, CCDC18, CPLANE1, ACSF2, ATP6V1D, E2F3, CNPPD1, ELF3, C2CD3, EID1, EEA1, CCDC71L, CDC42BPB, BDP1, CLPTM1L, DIP2B, CDC42EP4, DSN1, ATP9A, CFAP69, CATSPERD, CALM2,
ANKRD19P, EPHA7, ADAM23, FAAP100, AK9, ACO1, ANAPC2, C16orf95, DEAF1, DCUN1D4, ALOXE3, ODAD3, COPA, CHRNB4, ERICH6, DGKH, BCAP31, BANF1, CASP8, CECR2, BHLHE41, CEACAM6, ANP32E, ARIH2OS, ACTB,
STUM, CD80, CRY2, CCNDBP1, CACNA1S, ARHGAP21, ARHGEF40, COX20, BTBD1, DCUN1D3, MISO1, ADAM32, EMILIN2, CAPN1, DNMT3B, ARHGAP29, ALDOC, CYP2A6, CCKBR, ATMIN, CABLES2, AKAP1, DHRS4L1, CYREN, CSPP1,
DIPK2A, CYP4V2, DDHD1, BCL6B, ADGRE2, EID2, CRADD, CENPS-CORT, ANXA11, CRB2, CEP85, CIB2, CEP350, CSNK2A2, ESR2, DPYSL3, BCAT2, CDS1, CHP1, SLF1, BRMS1L, CNKSR2, CDR2L, GPAT4, CFTR,
ARL2, EML6, BNIP1, EEF1D, CRH, CC2D2B, ESRP1, CYP20A1, FABP6, CTNNA2, BMP1, DUSP16, CISH, B3GNT8, ANKRD9, CFAP418, BLVRB, COL23A1, ACAT1, CACHD1, ARHGEF2, BICC1, ESS2, DNAJA4, CACYBP,
GOLM2, MTRES1, EEF1A1, ANAPC10, B3GALNT2, CPT1B, BNC2, ATP6V1G1, BANP, BRMS1, CD82, CRIM1, C1QBP, NOCT, ATAD3A, ADORA1, EYA3, APOE, EID2B, B4GALT6, VSIR, EML3, ADAM11, CCDC42, COG1,
ARL3, EHMT1, BRPF1, CACNA1C, C5orf22, CDH12, CIRSR, ANKRD18DP, ETFB, CACNA1H, ANAPC1, CHTF18, COA1, DGKD, MYG1, ABHD18, CNNM2, CIDEA, DOCK5, CNTNAP1, ABHD17C, BLOC1S3, ESYT2, ARL4A, EPB41L4A-AS1,
CAMTA1, CALCB, ARHGAP22, ARHGAP6, CAPSL, EPDR1, CCR10, CREB3L4, CFAP20DC, DIAPH1, ANKRD36B, BHLHA9, CABP1, C2orf42, BRD8, ADAMTS12, ANKRD31, CADM1, CKLF, ATP8A1, COL21A1, BCR, RRM2, CLSTN2, BTBD10,
FAM241B, ADRM1, ASB9P1, C1S, EPHB1, DHX29, RTL10, CHUK, BTBD17, CDC20B, COMMD8, CDH4, EMILIN3, ARIH1, ANXA2P2, BCL11B, API5, CYP1B1, TEDC1, ATF7IP, BACE1, ATXN7L1, EPC2, CABCOCO1, EAPP,
APOO, CRYBB2P1, DCLK3, CLU, CCDC150, CHCHD4, DEFB123, BPIFA2, AGMAT, CD160, DYNC1LI1, DNAJB2, DYRK2, EXOSC8, CHSY3, ACTL6A, CHMP4C, APOBEC3F, DAB1, BCL2L11, ANKRD20A1, CDC26, DIO3, C17orf75, AZGP1P1,
FAHD2A, CUEDC1, EEIG2, ARF1, CCDC127, C3orf49, DHRS11, ABCA2, BARX2, CMIP, ACTR6, DOLK, ASRGL1, ARID5B, BAIAP2L1, CX3CL1, DNAAF3, COQ10B, ABHD14A, ARRB2, ARHGDIA, COLEC11, ALKBH2, CTTNBP2, C2orf68,
ABCC4, EPM2AIP1, CASD1, AIRIM, DNAAF5, CD72, ANKRD42, ELAC2, BOLA3, CFAP126, ANGPTL2, COPS8, ADI1, CBX6, ETV6, DHRS12, ABCD2, DDX21, CCNYL1, ATM, CNIH1, ESYT1, C1orf122, CCDC39, DCC,
FA2H, ETHE1, ARHGEF10L, ALKBH5, ANAPC15, BANK1, DNAJC15, BAZ1B, CBLL1, APPL2, CNKSR3, CASK, EIF2S3, AP1S3, ERCC5, CCNE2, CNOT11, CREBBP, DDAH1, EIF1, ARFRP1, AANAT, ECHDC2, EPRS1, ADISSP,
ENG, ABCB7, ATRNL1, EIF4A1, BTG3, EFCAB10, ANLN, AXIN2, ABCA1, ARSB, CARD8, CSRP2, B3GALT4, DISP1, BUB3, EMSY, C1GALT1, DHX34, ANXA5, C7orf57, MTRFR, EFNB2, CD55, CALCRL, C3orf36,
TCIM, APLP2, CAV1, ANTXR2, C20orf203, ATP8B2, ABI1, EGR1, CLMP, DICER1, POPDC1-AS1, DDX60, CRIP1, ANGEL1, SLIRP-OT1, CHLSN, EPHB3, ELMO3, CHRNA7, F10, EMP2, AQP7, DAZAP1, CCDC180, ENTPD7,
ACTR1A, EIF3E, CFLAR, CENPH, FABP5, DECR1, EPHB6, COL4A2, DYNC1I2, COL26A1, CRTC2, CHD3, ABCD1, REX1BD, ATG4C, C8G, CCDC63, CBL, DDHD2, ALG13, CDC14B, CPZ, COL8A2, C17orf100, CCDC9B,
DFFB, ANGPTL5, TSPOAP1, ABHD15, SGF29, CNNM3, ENTPD4, CASP7, BAX, ATP10D, ATXN3, ACCS, C1RL-AS1, BCO2, PRMT2IP, BCL2, AJM1, ATOH7, CATSPER4, ARHGAP27, ARSA, ASPHD1, SPINDOC, DAB2, AVPI1,
DECR2, DCAF13, DIRC3, COMMD7, COL1A1, CDADC1, CERK, EHD1, CCS, CORO1B, ARMCX5-GPRASP2, ATOH8, DNPEP, EGR4, CTNNA1, ARG2, ELFN2, C1orf174, CEBPG, EPAS1, CRYBG1, AFTPH, CTPS1, CNTNAP2, BBIP1,
AJUBA, ATXN7L3, CYP7B1, ACKR3, CYB561, DLX3, ALK, CCDC144BP, BTD, ACAD11, CTNNBL1, C9orf43, DYNLL1, DBNDD1, ALAS1, CPNE7, C9orf50, CNTROB, ACOT11, CASC2, BPTF, CYP26A1, BBS10, AFG3L2, BIRC2,
CPT2, E2F2, FAM107A, CCNB1IP1, ADPGK, CHMP4A, ARF6, ENO1, ALDH6A1, ALPL, DYNLL2, CLDN23, ART4, EPPIN, CDKN2B, DSEL, C1orf220, DNAI7, DCTN6, CDYL2, CARINH, ARHGAP40, AFF1, CHRM1, NCBP3,
BASP1, ABCB8, OTULINL, CNEP1R1, EMID1, AGAP1, ADD2, TLE5, C2orf15, COL12A1, DPAGT1, DGKA, ATP5PO, ACOT1, DIRAS2, ATP5MC2, ADAMTS9-AS2, CSDE1, BMP4, COL6A2, CA13, ARL8B, CKB, CUTC, ANKRD52,
RIGI, CWF19L2, DYRK3, CCDC47, C1QL4, DBIL5P, BEND6, DCP1B, CENPV, CHPF, DEK, CDH11, AGRN, CORO1C, ANXA7, CCNK, ADAMTSL2, BDNF-AS, C3orf18, CRISPLD1, CD36, MIX23, ELOVL4, COMMD6, CACNA2D1,
B9D1, CCDC102A, DEPDC5, FSAF1, ADSS2, HIKESHI, CEP68, CTBP1-DT, EIF4E2, ALG6, CFAP58, INTS15, CAP1, ATP8B3, ARPC5L, ABCA17P, ANKRD30BL, DHRS7, CLTB, PHETA2, CCDC6, C22orf46P, CASP6, DLEU1, CLEC12B,
CST1, AXIN1, MIR1915HG, ATP6V0C, CHSY1, BRCA1, CAPN10, CARNMT1, AKR7A2P1, DRG2, CMTM2, ABTB2, CLASP2, DNMBP, BOLA3-DT, ACBD6, AHSG, BTBD18, CYFIP2, DLC1, ANPEP, ATP13A1, ATG2A, C1orf35, HROB,
DEFB132, COG8, DCTD, CREM, B3GNT9, CRABP2, CFAP95, BCRP2, CEP95, ACAD8, CRY1, CCDC184, CNPY1, BRAF, EMILIN1, CLCN3, CD300LG, CMTM4, C16orf86, CTIF, CMC2, EIF2B2, DEPTOR, BOD1L1, COQ8B,
BEST4, CHCHD5, ESAM, BIK, ARMC10, ODR4, DENND3, DPP9, ELF4, ADAM15, BHMT, ALDH1B1, COQ5, BCAR3, DDX5, DRC12, ADAM8, DUSP12, DNAH11, AGTRAP, C1orf52, AGBL5, CENPM, RBIS, PIERCE1,
CYB5D1, CDV3, AP3M1, ASNS, MIR646HG, DTL, ASIC3, CDKL4, EFNB1, APOBEC3C, CPD, CLDN1, ADCK5, CIDEB, DNM1, ATG13, ATAD2, ADRA1A, CCDC85B, EPB42, ANXA2R, FAF1, MTNAP1, DNAJC22, DPP8,
CYB5R4, DUSP10, CAND1, BLID, CFL1, CEP162, AP1G2, BMPER, ATP5MG, ACOT12, DMAP1, CEACAM5, ALMS1, CCDC90B, EIF2B4, BRWD1, ARMC6, CCNF, DACT1, COL20A1, CDO1, CDRT15P3, CEACAM8, ARHGAP26, BLOC1S4,
CXCL2, ELF2, CHST12, AARS2, ATXN2, ATXN7L2, CERS1, CASP10, DIRAS3, A2ML1, ALDH3A2, CD83, ETS2, C6orf89, COQ2, CFAP68, CXXC1, CD2AP, ADGRB2, CLIC6, DCLRE1B, CSRP1, ANO9, ADAM12, BSPRY,
EIF2D, CFAP410, CCDC171, CCNA2, CDCA8, CDON, CUL5, COL6A4P1, CES4A, CHMP1B, CA11, ADAM9, DEDD2, EIF1B, C12orf56, ACHE, DAB2IP, DNM2, ODAD1, EEF2, CHKB-CPT1B, CPNE2, AFMID, CCDC66, CCDC8,
CGN, EDN2, CENPN, CORO2B, ALG1L1P, CD58, ANKRD63, CD8A, CCDC28B, EXOC6B, EBF1, DRC2, CLASRP, AFAP1, ERBB3, CCER1, EGFEM1P, CNDP2, APOB, BCL2L13, CCDC38, EOLA2, CRYM, EXTL3, ASB8,
ANKRD46, AAK1, CBR4, CXXC5, CLOCK, CFAP206, CCNO, EMC8, CCN2, CSNK1G1, AMIGO3, C2orf66, ADCY1, CSF3, CIAO1, ANXA6, CUTA, CENPL, DENND2C, ANKRD2, ALG9, CADPS, ADAM30, ADAMTS14, DEPDC1,
ACVR2A, COMMD5, DZIP3, ATP7A, DHX35, ARHGAP4, ARMH1, CYB5R1, BCLAF1, ACBD5, ATP2A3, CATSPERT, CDKN2B-AS1, COL11A1, ALOX15B, DNAH10, ALDH1L2, DOK2, ATXN1L, BRF2, AHNAK, KCNJ5-AS1, CHCHD10, ADAMTS20, EZH1,
CCT3, AIMP2, ALG11, DNM1L, FADS1, CYP3A7, CDH13, CYP2R1, CDK20, AHCY, BBS5, CCDC142, EXOSC3, ARRDC3, EAF1, AMER1, EPB41L4B, DPYSL5, DCXR, BGN, ALDH5A1, DPF2, CCPG1, ABCB10, ADCY4,
EXT2, ANKLE1, VPS35L, CYTH4, DENND4B, CFAP90, AGO2, HOATZ, CALCA, ABHD14B, CLTA, ATP2A2, CDC14A, CYTH1, CRTC1, EFR3B, ATP5ME, AFAP1L2, CAMKK2, CCNT1, ARF4, CDC73, ARHGEF16, PCOTH, KNL1,
ATP5MC3, MIDEAS, BLOC1S5-TXNDC5, EDIL3, CKS1B, ADGRG6, S1PR3, NAXD, BRSK2, ATG12, APBA2, DUSP1, BAZ1A, AMACR, CELF3, BRIX1, ARPC3, ACBD4, CPNE8, BLM, AKAP5, EME2, CHD9, ANKMY1, EFEMP2,
E4F1, CAPN7, BCKDHB, DPH1, CEP57L1, CLCNKB, ARID5A, EXOC7, DTX4, ARL2BP, DVL1, ELL2, COL9A2, COL14A1, ARL5C, COTL1, BDKRB1, ECHDC1, MICOS13, ANKRD45, DDX41, DNAJC27-AS1, CSTF3, CDKN3, AMZ1,
EPHX4, AIF1L, LINC02913, DHRS13, CCDC178, EXD1, ARK2N, ANK3, AAAS, CRYZ, C8orf76, ADRA2A, TMEM266, CCNP, ABI3BP, ECI2, CRACR2A, CGRRF1, CDKN2AIP, ATP6V1F, CNOT10, CREB1, DHX9, CHRNA5, EPM2A,
BICDL2, ARAF, DHTKD1, ADRA2B, ERAP1, EFNA4, CTSO, ASIC1, DENR, CPN2, CEBPA, CENPF, FAM194C, CTBS, ANKAR, CYP51A1, CRBN, CTDSPL2, DAPK1, COMMD2, DTWD1, AKAP8L, CAGE1, CGB1, CPT1C,
DNAAF2, CCZ1B, CILP, CMSS1, CEMP1, AP1AR, ALG8, ATG3, EFHD1, CCDC88A, BECN1, ADRB3, CMPK1, CECR3, CRKL, CDC7, CXCR5, CATIP, AVIL, CEP57, COPS7B, CARM1, CCDC163, CDC42EP1, ADAMTS1,
ACTR1B, AVPR1A, ACTR3, APOC1, BACE2, AHCYL1, CEBPZ, DACT3, DNAJC6, CTSL, ELOVL1, DCLRE1A, AGT, C1RL, ARHGEF1, ARHGEF17, ESRRA, ACAP2, ATP1B3, COX11, C1orf115, AP2S1, CBY3, AMIGO2, ADGRA2,
CHST7, ARID4A, CPNE3, BDH2, CTBP1, DEPDC1B, EIF5B, EPHA6, ARPC1A, COQ10A, BLOC1S2, C1orf56, AGA, CPE, BAZ2A, BCS1L, ACTA2, ELMO1, DYNC1LI2, ARSJ, BNIP3L, CDKN2A-AS1, CCNT2, ARHGEF12, CORIN,
ABCA15P, CYBRD1, AASS, APCDD1L, CDC37L1, BTN3A1, BBS12, EPOP, CHST15, CMAHP, CGB7, ESCO1, DNTTIP1, DUSP14, ACTL10, ANTXR1, ANAPC7, ACACA, CCN1, CARD9, BTG1, CEBPD, ARID4B, CEP135, ALKBH4,
AASDHPPT, C4orf36, ERP29, CDNF, DOP1A, COPS4, COL6A1, AKAP12, CTU1, ABHD8, ARL6IP6, EIF5, DLL4, CCDC110, ACVR1B, CDKN2A, EFCAB13, DHX36, AOX1, AP5S1, DOCK6, BRPF3, DDX18, CHST11, F2RL1,
AXDND1, DZIP1L, ADM5, CDC42, DUSP9, CDCA4, ARSI, CCDC80, C8orf33, EPOR, CCT2, AP2A2, BYSL, C6orf141, ANKRD16, CCL27, CPNE1, DKK2, AGBL1, CPAP, CCDC69, AOC2, CPEB2, ELOVL2, CHMP6,
CH25H, CHRND, CXCL5, DNAJC24, EIF3J, CXCR2, CSHL1, COG6, ABCF2, APAF1, ANKRD20A5P, CAAP1, CPNE5, AHSA1, EGFR, ATP6V1B2, DCDC1, BBS4, CDIP1, ADAMTS4, ADAM17, CHCT1, CCDC59, AP2B1, EVC,
ATF4, BAG3, ARHGEF18, FAM107B, EIF4EBP3, CELF1, LINC01621, CTDSPL, CCDC82, EPB41L2, ANKRD13B, DHODH, DOCK3, ACP2, RAB5IF, ATP5F1E, CTNNA3, ANGPTL4, EPHX1, BACC1, EGR2, CAPRIN2, ADIRF, C4orf51, ERLIN2,
ATP6V1A, ACVR1C, CCNJ, ASL, APOL2, BAMBI, CELF5, BPI, PGCKA1, CCDC88C, CD276, ASCL2, BKGD, ENOX1, CAB39, CEP19, ARHGAP19-SLIT1, UQCC6, AGAP3, TMEM121B, CCDC144A, ACBD7, CD6, ESD, CXorf58,
ARHGAP24, CDK8, BATF2, CIZ1, CRIPT, DPH6, CELSR3, TEX55, CREBZF, MUCL3, CYCS, ATG16L1, CLGN, AGAP11, COL2A1, AQR, F2R, BIRC7, ADAMTS17, CAPG, ADAP1, ERCC4, TRIR, EMC4, EXD3,
DLEC1, ANKRD34A, CMPK2, CYP2U1, CEP126, ADPRM, BTG2, AP5M1, CFD, ARMC12, CBX4, CA14, BRAT1, CD14, RFLNA, BOD1, CFAP53, DDIT4, ADAMTS10, BAHD1, CEMIP, AKR1B15, DDX42, ABR, CCZ1,
EPHA2, CASKIN1, CEP120, DLK2, LINC02875, AMN1, CHD2, BTN2A3P, VMA22, ARHGAP12, DGKE, CRIP3, COIL, AMPD3, ASAH1, ARMCX5, ACADVL, CAMK1D, CPSF1, CCDC112, ATAD1, CCND1, C14orf132, CEACAM1, CCDC144CP,
ADAMTS2, DKC1, CNOT8, COX8A, ASAP1, ANGPT2, DUSP7, DOCK4, DROSHA, CDRT7, DLX1, CASP3, AP4E1, DDX55, ALKBH1, LINC02872, ATP6V1G2, ATF7, DAD1, EDAR, C8orf82, ARHGAP19, ELF5, CWC27, ALDH7A1,
DCAF5, AZI2, CEP104, BACH2, CREBRF, CCDC73, CLPB, ADAP2, ADAMTSL4, EOMES, ESPL1, APOBEC1, DPP3, ATXN1, CXCL1, C18orf54, EIF1AD, EGLN2, ESX1, B3GNT7, CXCL3, ATAD2B, CKLF-CMTM1, CCDC107, CCDC7,
ELOF1, CDC42BPG, ACAA1, BZW1, AKAP7, APLF, CMTM8, COL1A2, ELK4, BAIAP2, CTSC, INAVA, EGR3, EIF3D, ACRV1, CDC34, CDH22, CLCF1, DRC8, CDH23, DPH2, CIMIP5, APOL5, APBB1, ADAMTS5,
ADGRA3, CLDN6, BBS1, APOBEC3B, CCDC117, DOC2GP, AKR1B1, ANGPTL1, DDB1, CLYBL, SPMIP4, FAM241A, DNAJC1, DNASE1, ATP6V0D1, EGFLAM, ARL6IP1, ARL2-SNX15, BCL2L1, DDX46, CASKIN2, CDS2, DCAF15, ANO3, ARMCX6,
ERLIN1, ANKK1, DNAAF9, CSK, C8orf34, AP4B1, C2CD4A, BRWD1-AS1, ATP8B5P, CENPO, ATL3, AATF, ABCA3, CENPA
